Organism: Macaca mulatta
Source: Gene Ontology annotations
Aspect: cellular component
Evidence codes: IBA biological aspect of ancestor

Genes annotated directly (1):
- SHC1 (SHC adaptor protein 1): part of, IBA

GO term: Shc-EGFR complex
A protein complex that contains the epidermal growth factor receptor (EGFR) and the adaptor protein Shc, and is involved in linking EGFR activation to the p21-Ras pathway.
Identifier: GO:0070435
Parent terms: is a plasma membrane protein complex
